# microtubule severing

Organism: Danio rerio
Source: ZFIN single-gene phenotypes, by affected structure or process
Aspect: biological process

The process in which a microtubule is broken down into smaller segments. Severing enzymes remove dimers from the middle of the filament to create new ends, unlike depolymerizing kinesins that use ATP to uncap microtubules at their ends.

Genes whose perturbation gives this phenotype (2):
- katna1 (katanin catalytic subunit A1): (decreased occurrence) WT + MO1-katna1 ZDB-PUB-100929-7; (decreased occurrence) WT + MO2-katna1 ZDB-PUB-100929-7
- spast (spastin): (decreased occurrence) WT + MO2-spast ZDB-PUB-100929-7; (decreased occurrence) WT + MO1-spast ZDB-PUB-100929-7

Identifier: GO:0051013
Parent terms: is a microtubule cytoskeleton organization
